Organism: Mus musculus
Source: Mouse Genome Informatics, Mammalian Phenotype annotations of single-gene genotypes

Genes whose perturbation gives this phenotype (1):
- Sik3 (SIK family kinase 3): Sik3<tm1a(EUCOMM)Hmgu>/Sik3<tm1a(EUCOMM)Hmgu>

Phenotype: decreased early germinal center B cell number
reduction in the number of germinal center B cells with residual expression of IgD
Identifier: MP:0013683
Synonyms: decreased early germinal centre B cell number; reduced early germinal center B cell number; reduced early germinal centre B cell number
Parent terms: is a decreased germinal center B cell number; is a abnormal early germinal center B cell number
